Nkiras1
Mus musculus, miEAA, miRTarBase mature

microRNAs (18):
mmu-miR-10a-5p, mmu-miR-10b-5p, mmu-miR-1195, mmu-miR-290a-5p, mmu-miR-292a-5p, mmu-miR-298-5p, mmu-miR-3089-5p, mmu-miR-3097-3p, mmu-miR-329-3p, mmu-miR-339-5p, mmu-miR-362-3p, mmu-miR-501-5p, mmu-miR-5135, mmu-miR-546, mmu-miR-665-3p, mmu-miR-709, mmu-miR-717, mmu-miR-804
